Organism: Homo sapiens
Source: Enrichr library DisGeNET
Set type: genes associated with a disease
Resource: https://www.disgenet.org

Genes (18):
- ACAD8 (acyl-CoA dehydrogenase family member 8)
- ACP1 (acid phosphatase 1)
- COL17A1 (collagen type XVII alpha 1 chain)
- CXCL8 (C-X-C motif chemokine ligand 8)
- DERL1 (derlin 1)
- GLI3 (GLI family zinc finger 3)
- IL15 (interleukin 15)
- LAD1 (ladinin 1)
- MEFV (MEFV innate immunity regulator, pyrin)
- MTHFR (methylenetetrahydrofolate reductase)
- NOD2 (nucleotide binding oligomerization domain containing 2)
- PAPPA (pappalysin 1)
- PSTPIP1 (proline-serine-threonine phosphatase interacting protein 1)
- PTPN6 (protein tyrosine phosphatase non-receptor type 6)
- RAG1 (recombination activating 1)
- SYN3 (synapsin III)
- TNF (tumor necrosis factor)
- TRAF3IP2 (TRAF3 interacting protein 2)

Gene list: Pyoderma Gangrenosum
